Decreased Brown Fat Cell Lipid Droplet Size MP:0009125
Mus musculus, Enrichr library MGI Mammalian Phenotype Level 4 2024

Set type: genes associated with a phenotype
Resource: http://www.informatics.jax.org/

Genes (15):
Acad8, Acer1, Acot13, Adgra1, Cers6, Gpd2, Kl, Lclat1, Lpin1, Ncoa3, Npr3, Plin1, Plin3, Pparg, Prkg1
